# Sox6

Organism: Mus musculus
Source: miEAA, TransmiR Transcription factors precursor

microRNAs (4):
mmu-mir-5618, mmu-mir-208b, mmu-mir-702, mmu-mir-6236
